Organism: Homo sapiens
Source: miEAA, miRPathDB GO Biological process mature

microRNAs (1):
hsa-miR-193b-3p

microRNA set: DNA replication-independent nucleosome assembly
